microRNA set: glycosphingolipid biosynthetic process (GO:0006688)
Species: Homo sapiens
Database: miEAA, GO Annotations indirect mature

microRNAs (130):
hsa-miR-578, hsa-miR-10b-5p, hsa-miR-30e-5p, hsa-miR-3922-3p, hsa-miR-3130-3p, hsa-miR-7703, hsa-miR-4723-3p, hsa-miR-579-3p, hsa-miR-524-5p, hsa-miR-6847-5p, hsa-miR-1234-3p, hsa-miR-3183, hsa-miR-4709-3p, hsa-miR-4789-3p, hsa-miR-6806-5p, hsa-miR-3680-3p, hsa-miR-190a-3p, hsa-miR-4646-5p, hsa-miR-4257, hsa-miR-615-3p, hsa-miR-186-5p, hsa-miR-5681a, hsa-miR-7111-3p, hsa-miR-6817-3p, hsa-miR-4677-5p,
hsa-miR-526b-5p, hsa-miR-5011-5p, hsa-miR-4279, hsa-miR-3192-5p, hsa-miR-192-5p, hsa-miR-7845-5p, hsa-miR-1257, hsa-miR-3667-3p, hsa-miR-642a-5p, hsa-miR-4789-5p, hsa-miR-557, hsa-miR-5196-3p, hsa-miR-3163, hsa-miR-1248, hsa-miR-15b-3p, hsa-miR-6729-5p, hsa-miR-6832-3p, hsa-miR-3147, hsa-miR-186-3p, hsa-miR-193b-3p, hsa-miR-6850-3p, hsa-miR-215-5p, hsa-miR-619-5p, hsa-miR-6506-5p, hsa-miR-4468,
hsa-miR-4793-3p, hsa-miR-4778-3p, hsa-miR-195-5p, hsa-miR-148b-3p, hsa-miR-298, hsa-miR-205-5p, hsa-miR-5696, hsa-miR-6892-3p, hsa-miR-377-3p, hsa-miR-15a-5p, hsa-miR-3941, hsa-miR-204-3p, hsa-miR-129-5p, hsa-miR-3944-5p, hsa-miR-939-3p, hsa-miR-4439, hsa-miR-30a-5p, hsa-miR-450b-5p, hsa-miR-3672, hsa-miR-329-3p, hsa-miR-1237-3p, hsa-miR-6499-3p, hsa-miR-943, hsa-miR-5701, hsa-miR-520g-3p,
hsa-miR-4475, hsa-miR-6769b-3p, hsa-miR-30c-5p, hsa-miR-5093, hsa-miR-6734-3p, hsa-miR-18a-5p, hsa-miR-4487, hsa-miR-5193, hsa-miR-3176, hsa-miR-4793-5p, hsa-miR-326, hsa-miR-30b-5p, hsa-miR-15b-5p, hsa-miR-2276-5p, hsa-miR-6739-3p, hsa-miR-483-3p, hsa-miR-6868-3p, hsa-miR-30d-5p, hsa-miR-7156-5p, hsa-miR-3121-3p, hsa-miR-4524a-3p, hsa-miR-4469, hsa-miR-595, hsa-miR-661, hsa-miR-143-5p,
hsa-miR-3688-3p, hsa-miR-374a-5p, hsa-miR-4668-3p, hsa-miR-507, hsa-miR-7107-5p, hsa-miR-8485, hsa-miR-548az-5p, hsa-miR-6845-3p, hsa-miR-9-3p, hsa-miR-4649-5p, hsa-miR-7-5p, hsa-miR-4273, hsa-miR-603, hsa-miR-5584-5p, hsa-miR-576-3p, hsa-miR-16-5p, hsa-miR-664b-3p, hsa-miR-330-5p, hsa-miR-548t-5p, hsa-miR-520d-5p, hsa-miR-335-5p, hsa-miR-767-5p, hsa-miR-362-3p, hsa-miR-4425, hsa-miR-4314,
hsa-miR-4486, hsa-miR-3136-5p, hsa-miR-6864-3p, hsa-miR-6873-5p, hsa-miR-520h
